GO term: muscle organ morphogenesis
Species: Drosophila melanogaster
Database: Gene Ontology annotations
Description: The process in which the anatomical structures of muscle are generated and organized.
Identifier: GO:0048644
Parent terms: is a animal organ morphogenesis; part of muscle organ development
Child terms with annotated genes: muscle tissue morphogenesis (2)
Aspect: biological process
Evidence codes: IMP mutant phenotype

Genes annotated directly (5):
- ed (echinoid): involved in, IMP PMID:16858411
- Grip (Glutamate receptor interacting protein): involved in, IMP PMID:16858411
- pcs (parcas): involved in, IMP PMID:16987509
- salm (spalt major): involved in, IMP PMID:22094701; IMP PMID:25532219
- up (upheld): involved in, IMP PMID:410901

Further genes annotated to more specific terms (2):
hoip LamC
